Organism: Xenopus laevis
Source: Alliance of Genome Resources disease annotations
Evidence codes: IEA electronic annotation

Associated genes (6):
- ank3.L (ankyrin 3, node of Ranvier (ankyrin G) L homeolog): implicated via orthology, IEA based on ANK3 (Hsa)
- ank3.S (ankyrin 3, node of Ranvier (ankyrin G) S homeolog): implicated via orthology, IEA based on ANK3 (Hsa)
- bdnf.L (brain-derived neurotrophic factor L homeolog): implicated via orthology, IEA based on BDNF (Hsa)
- bdnf.S (brain-derived neurotrophic factor S homeolog): implicated via orthology, IEA based on BDNF (Hsa)
- oprm1.L (opioid receptor, mu 1 L homeolog): implicated via orthology, IEA based on OPRM1 (Hsa)
- oprm1.S (opioid receptor, mu 1 S homeolog): implicated via orthology, IEA based on OPRM1 (Hsa)

Disease: post-traumatic stress disorder
An anxiety disorder which results from a traumatic experience that results in psychological trauma.
Identifier: DOID:2055
Synonyms: acute post traumatic stress disorder; chronic post traumatic stress disorder; delayed onset post traumatic stress disorder; post-traumatic neuroses; posttraumatic neuroses; posttraumatic stress disorder
Parent terms: is a anxiety disorder; is a acute stress disorder
